Gene set: PMC10330983-ab-22-0432-Supplementary-Table-9.pdf-135-TFCP2L1 TFCP2L1
Species: Homo sapiens
Database: Enrichr library Rummagene transcription factors
Study: PMC10330983
Set type: gene sets mined from supplementary tables of open-access papers
Resource: https://rummagene.com/

Genes (10):
TFCP2L1, TLN2, TFPI, THSD7B, TMC5, TMCC1, TFF1, TG, TM2D1, TGIF1
